# ADP transport

Organism: Bos taurus
Source: Gene Ontology annotations
Aspect: biological process
Evidence codes: IBA biological aspect of ancestor; IEA electronic annotation; ISS sequence or structural similarity

The directed movement of ADP, adenosine diphosphate, into, out of or within a cell, or between cells, by means of some agent such as a transporter or pore.

Genes annotated directly (4):
- SLC17A9 (solute carrier family 17 member 9): involved in, IEA
- SLC25A4 (solute carrier family 25 member 4): involved in, ISS
- SLC25A41 (solute carrier family 25 member 41): involved in, ISS; IBA
- SLC25A42 (solute carrier family 25 member 42): involved in, IEA

Genes annotated directly: involved in, IBA (4):
- LOC615258 (solute carrier family 25 (mitochondrial carrier; phosphate carrier), member 24-like)
- SLC25A24 (solute carrier family 25 member 24)
- SLC25A25 (solute carrier family 25 member 25)
- LOC530689 (solute carrier family 25 (mitochondrial carrier; phosphate carrier), member 24-like)

Further genes annotated to more specific terms (4):
A0A3Q1ME66 SLC25A31 SLC25A5 SLC25A6

Identifier: GO:0015866
Parent terms: is a purine ribonucleotide transport; is a adenine nucleotide transport
Child terms with annotated genes: mitochondrial ADP transmembrane transport (6)
